ClinVar Gene-Phenotype Associations
Organism: Homo sapiens
Source: Harmonizome
SNP-phenotype associations curated by ClinVar users from various sources

ADAM17 (Inflammatory skin and bowel disease, neonatal)
SUCLG1 (Mitochondrial DNA depletion syndrome 9 (encephalomyopathic with methylmalonic aciduria))
MYLK (Aortic aneurysm, familial thoracic 7)
IRF1 (Non-small cell lung cancer)
FTO (Growth retardation, developmental delay, coarse facies, and early death)
SLC24A5 (Skin/hair/eye pigmentation, variation in, 4)
NT5C3A (Uridine 5-prime monophosphate hydrolase deficiency, hemolytic anemia due to)
CIB2 (Deafness, autosomal recessive 48)
GNB4 (Charcot-Marie-Tooth disease, dominant intermediate F)
C19orf12 (Neurodegeneration with brain iron accumulation 4)
FLNA (Terminal osseous dysplasia)
PRF1 (Hemophagocytic lymphohistiocytosis, familial, 2)
FANCD2 (Fanconi anemia, complementation group D2)
TAFAZZIN (3-Methylglutaconic aciduria type 2; A lipid metabolism disorder that has_material_basis_in X-linked inheritance of the tafazzin gene and is characterized by decreased production of an enzyme required to produce cardiolipin. (Human Disease Ontology, DOID_0050476))
CYP11B2 (Corticosterone methyloxidase type 2 deficiency)
MYH9 (Deafness, autosomal dominant nonsyndromic sensorineural 17)
XDH (Deficiency of xanthine oxidase)
MYO7A (Deafness, autosomal recessive 2)
KCNMA1 (Generalized epilepsy and paroxysmal dyskinesia)
GCK (Hyperinsulinemic hypoglycemia familial 3)
NR0B1 (Mineralocorticoid deficiency, isolated)
OPA1 (Dominant hereditary optic atrophy)
HTRA1 (Cerebral autosomal recessive arteriopathy with subcortical infarcts and leukoencephalopathy; CARASIL is a hereditary cerebral small vessel disease characterized by early-onset gait disturbances, premature scalp alopecia, ischemic stroke, acute mid to lower back pain and progressive cognitive disturbances leading to severe dementia. (Orphanet Rare Disease Ontology, Orphanet_199354))
ACAT1 (Deficiency of acetyl-CoA acetyltransferase)
HPSE2 (Ochoa syndrome; An autosomal recessive disease that is characterized by inverted facial expressions in association with a severe and early-onset form of dysfunctional urinary voiding. (Human Disease Ontology, DOID_0050816))
KCNJ10 (SeSAME syndrome)
PEX10 (Peroxisome biogenesis disorder 6A)
CEP290 (Leber congenital amaurosis 10)
GP1BA (Bernard-Soulier syndrome, type A1)
PRNP (Gerstmann-Straussler-Scheinker syndrome; A prion disease characterized by adult onset of memory loss, dementia, ataxia, and pathologic deposition of amyloid-like plaques in the brain. (Human Disease Ontology, DOID_4249))
